Organism: Canis lupus familiaris
Source: Gene Ontology annotations
Aspect: cellular component
Evidence codes: IBA biological aspect of ancestor; IEA electronic annotation

Genes annotated directly (4):
- COPS5: part of, IBA; IEA
- GPS1 (G protein pathway suppressor 1): part of, IBA; IEA
- COPS3: part of, IBA; IEA
- GRAP (GRB2 related adaptor protein): part of, IBA

Genes annotated directly: part of, IEA (5):
THEMIS, PLCG1, COPS7B, LAT, TESPA1

Genes annotated directly: colocalizes with, IEA (10):
AMOT, BASP1, DOCK7, DYNLL1, EPB41L2, HSPA5, MYH9, NCKIPSD, TMOD1, WDR6

Genes annotated directly: part of, IEA; IBA (4):
- A0A8I3S3T7
- COPS6
- COPS7A
- COPS8

GO term: COP9 signalosome
A protein complex that catalyzes the deneddylation of proteins, including the cullin component of SCF ubiquitin E3 ligase; deneddylation increases the activity of cullin family ubiquitin ligases. The signalosome is involved in many regulatory process, including some which control development, in many species; also regulates photomorphogenesis in plants; in many species its subunits are highly similar to those of the proteasome.
Identifier: GO:0008180
Synonyms: COP9 complex; CSN
Parent terms: is a nuclear protein-containing complex
